Organism: Homo sapiens
Source: CellMarker 2.0
Tissue: Stomach
Condition: Gastric Cancer

Marker genes (6):
- GZMB (granzyme B): experiment (PMID 30445581)
- GZMA (granzyme A): experiment (PMID 30445581)
- IFNG (interferon gamma): experiment (PMID 30445581)
- TNFSF11 (TNF superfamily member 11): experiment (PMID 30445581)
- CD8A (CD8 subunit alpha): reported as CD8; experiment (PMID 32511132)
- PRF1 (perforin 1): experiment (PMID 30445581)

Cell type: CD8+ T cell, Stomach, Gastric Cancer
Cell Ontology: CL:0000625
Papers: Intratumoral IL17-producing cells infiltration correlate with antitumor immune contexture and improved response to adjuvant chemotherapy in gastric cancer. Annals of oncology : official journal of the European Society for Medical 2019 (PMID 30445581) | Latency-associated Peptide Identifies Immunoevasive Subtype Gastric Cancer With Poor Prognosis and Inferior Chemotherapeutic Responsiveness. Annals of surgery 2020 (PMID 32511132)
